# PMC5486002 F5

Organism: Homo sapiens
Source: Enrichr library PFOCR Pathways 2023
Set type: genes read from a pathway figure of a published paper
Resource: https://pfocr.wikipathways.org/

Genes (16):
DNMT1, SUZ12, CDK4, SFRP5, PRC1, DKK1, DNMT3B, DKK3, RING1, BMI1, RBBP4, EED, E2F1, EZH2, DKK2, ATM

Study: PMC5486002
